Organism: Arabidopsis thaliana
Source: Gene Ontology annotations
Aspect: molecular function
Evidence codes: IEA electronic annotation

Genes annotated directly (2):
- AT2G27340: enables, IEA
- AT3G58130: enables, IEA

GO term: N-acetylglucosaminylphosphatidylinositol deacetylase activity
Catalysis of the reaction: N-acetyl-D-glucosaminylphosphatidylinositol + H2O = D-glucosaminylphosphatidylinositol + acetate. This reaction is the second step of the biosynthesis of glycosylphosphatidylinositol (GPI), used to anchor various eukaryotic proteins to the cell-surface membrane.
Identifier: GO:0000225
Parent terms: is a hydrolase activity, acting on carbon-nitrogen (but not peptide) bonds, in linear amides; is a deacetylase activity
